Organism: Rattus norvegicus
Source: Rat Genome Database, Mammalian Phenotype annotations

Genes whose perturbation gives this phenotype (1):
- Lamp2 (lysosome associated membrane protein 2): PMID:28124283

Phenotype: abnormal mitophagy
any anomaly in the autophagic process in which mitochondria are delivered to the vacuole and degraded in response to changing cellular conditions
Identifier: MP:0014046
Synonyms: abnormal mitochondrial autophagy; abnormal mitochondrion autophagy
Parent terms: is a abnormal autophagy
